Transcription factor: IAA30 (AT3G62100)
Species: Arabidopsis thaliana
Database: AGRIS AtRegNet

Confirmed direct targets, PMID 25533953 (2):
- BLH3 (BEL1-like homeodomain 3)
- PHV (Homeobox-leucine zipper family protein / lipid-binding START domain-containing protein)
